Organism: Mus musculus
Source: miEAA, GO Annotations indirect mature

microRNAs (3):
- mmu-miR-466i-3p
- mmu-miR-494-3p
- mmu-miR-504-5p

microRNA set: dolichol-phosphate-mannose synthase complex (GO:0033185)
